interleukin-27 signaling pathway
Homo sapiens, Rat Genome Database Pathway Ontology annotations

Interleukin-27, an interleukin-12 family member, it induces various T cell populations to differentiate and stimulates them to produce interleukin-10.

Identifier: PW:0000916
Synonyms: Il-27 signaling pathway
Parent terms: is a interleukin-12 family mediated signaling pathway
Evidence codes: EXP inferred from experiment

Genes annotated directly: EXP from PID (26):
EBI3 GATA3 IFNG IL12A IL12B IL12RB1 IL12RB2 IL17A IL18 IL1B IL2 IL27 IL27RA IL6 IL6ST JAK1 JAK2 STAT1 STAT2 STAT3 STAT4 STAT5A TBX21 TGFB1 TNF
TYK2
